SCAR complex
Rattus norvegicus, Gene Ontology annotations

A pentameric complex that includes orthologues of human PIR121, Nap1, Abi, SCAR, and HSPC300 and regulates actin polymerization and/or depolymerization through small GTPase mediated signal transduction.

Identifier: GO:0031209
Synonyms: WAVE complex; WAVE regulatory complex
Parent terms: is a protein-containing complex; part of cytoplasm
Aspect: cellular component
Evidence codes: IBA biological aspect of ancestor; IEA electronic annotation; ISO sequence orthology

Genes annotated directly (6):
- Abi1 (abl-interactor 1): part of, IBA; ISO
- Abi3 (ABI family, member 3): part of, IBA; IEA; ISO
- Brk1 (BRICK1 subunit of SCAR/WAVE actin nucleating complex): part of, IEA; IBA; ISO
- Nckap1 (NCK-associated protein 1): part of, IBA; ISO
- Wasf1 (WASP family member 1): part of, IBA; IEA; ISO
- Wasf3 (WASP family member 3): part of, IBA

Genes annotated directly: part of, ISO (5):
Nckap1l Cyfip1 Abi2 Wasf2 Cyfip2

Shown not to apply (1):
- Cyfip2 : part of, IBA
